SOX14 (SRY-box transcription factor 14)
Homo sapiens, ChEA3 tissue library, breast

Content: genes co-expressed with the factor in samples of this tissue

Co-expressed genes (299):
AC005559.3, RP1-142F18.2, BARHL1, SIGLEC7, UBE2CP1, HSPD1P14, NTNG2, MYLKP1, TAAR8, OR52Z1, GPR45, RP11-40H19.1, OR10J3, TOPAZ1, RP11-735A19.2, OR2AM1P, NAP1L5, LHX5, RP11-368M16.10, OR10J8P, OR4D2, RTL1, MTCO1P31, CFAP65, SLCO3A1,
RP1-127L4.10, PIGPP2, MTND6P1, AC008173.1, OR5D3, RPS15AP7, RP11-703P11.1, OR4S2, MIPEPP2, RPA2P2, RP11-468N14.6, OR7G15P, RP11-548K12.12, OR4C50P, OR10AB1P, PRSS58, RP11-432M8.1, FDPSP6, GAPDHP34, CIMIP7, OR10J1, C11orf42, OR13C7, OR4C2P, OR2AT2P,
OR9M1P, RP11-30P21.2, ATG3P1, MIX23P2, OR52H2P, RNF157, RCVRN, RP11-147B8.1, MTCO2P6, AMELY, OR2M7, RP11-308N19.5, UBQLN3, CTD-2533K21.3, USF2, SIRPAP1, TPM3P3, MT1JP, OR2S2, R3HDM2P2, GPR6, OR7G3, KCNJ18, GDF3, RP11-125H8.1,
DNAJC19P9, RP11-235D19.4, IGLV8OR8-1, RP11-611O2.2, CTD-2620I22.2, RPS23P1, OR2F1, FAM27E3, OR8T1P, RP11-632K21.3, CCDC70, OR1L6, C16orf90, PTTG2, RP11-548K12.13, RP11-558F24.2, OR7E148P, SOX30, KCTD8, RBM17P3, OR11H4, DUSP26, SKIDA1, BMS1P21, OR4D1,
RP11-494M8.1, HK2P1, CACNA1I, ABHD17AP4, RP11-747I9.1, TSKS, OR2T34, FSHB, AP004289.2, RP11-456N14.6, BTF3P11, NRXN1, COX6CP2, RBM22P12, OR3A1, NAB2, RP11-384B12.2, CAMKV, OR1J1, ENO4, OR4D7P, HROB, RP11-265B8.5, AC006026.9, RP11-560I19.2,
GGT7, OR52N4, KRT127P, DLG4, CACYBPP1, FOXB2, C1QL4, RP11-588F10.1, CCDC60, CTD-2613O8.1, RP11-178D12.2, IGHV7-81, SLC10A4, EEF1A1P32, NDUFS8, KCNG2, CYP26A1, DUX4L4, CTNND2, AP1B1P1, KRT126P, GJA8, RP11-69L16.5, SLC16A6P1, NKX2-3,
OR2D2, OR7C2, C22orf31, OR7A3P, AC108938.5, RPL7P34, NPM1P10, FRG2LP, SIGLEC17P, OR10J2P, HNRNPCP3, IFITM5, SYT2, KDM4E, NYAP1, RPSAP44, ADRA1A, CTD-2270N23.1, PITPNM2, RP11-452K12.6, MRPS11P1, PGAM1P5, CTD-2290P7.1, BRD7P2, CNGA2,
RP11-113K21.1, ZNF736P9Y, HMX3, GTF3AP1, RP11-6L6.2, CTD-2054N24.1, RABEPKP1, PRELID3BP2, CYP2C56P, GRIK4, EEF1A1P33, SHANK1, FOXD2, TRPM3, GCM2, MTND1P33, RP11-561C5.7, PLA2G2E, CH17-223I5.7, RP11-498M14.2, RP11-534P19.1, ASIC5, OR1X5P, ASS1P4, NRG2,
KCNQ1, SIGLEC29P, RTEL1P1, LA16C-349E11.1, CH17-223I5.1, RP11-331H2.4, RP11-356O22.4, HMGN2P46, SPRR2B, SAPCD2P1, RPL23P11, DNAJC19P1, MOS, RP11-684B20.1, RP1-276J11.3, LYPLA2P1, RP11-71B7.1, IGHV1-17, RCC2P1, RP11-306K13.1, BHLHE22, GRPEL2P3, CTD-2503O16.3, SLC25A6P4, RP11-1236K1.8,
BECN1P2, RP11-106M3.5, CCL15, RP11-1030E3.2, NDFIP1P1, PGAM2, IGFL1P2, RP5-1136G2.1, RP5-860F19.8, CH507-210P18.3, MRPL22P1, SNX18P24, FAM186B, FAM218BP, FEZF1, SAP18P2, AC115115.4, OR52K3P, RP11-366M4.15, RP11-529A4.16, DGKZP1, PDHA2, STPG3, NATP, RP11-173G21.1,
GAPDHP36, CRYBB3, AP000648.3, GOLGA8Q, OR52U1P, NPM1P17, KLF7P1, CAMK1G, AC226150.3, MEFV, AC092573.2, OR52K2, RP13-210D15.4, GOLGA6B, OR5A1, GAPDHP37, RBP3, KLF7, AK8, OR1X1P, RP11-1H8.6, GRIK3, RPL29P32, ARMC12, LRRC52,
VEZF1P1, RP1-253B10.1, TTC23L, ARAFP2, HNRNPCP7, CCDC116, CTD-2324A24.2, RP11-524L6.4, AC016908.1, ULBP3, AC080002.1, MAP2K4P1, RP5-849L7.1, GCSHP4, PABPC1L2A, LDHAP1, KRT17P2, RP11-613H2.3, FEV, MTCO3P31, RP11-807H22.6, SSU72L6, PSMB11, VN1R37P
